White blood cell count 30000 raw
Homo sapiens, Enrichr library UK Biobank GWAS v1

Set type: genes mapped to variants associated with a trait
Resource: https://www.ukbiobank.ac.uk/tag/gwas/

Genes (678):
PXYLP1, CXCL12, ALKBH3, BCL2, RPH3A, CADM1, PFKFB2, LYRM7, PIK3CD-AS1, USP34, KLHL29, SP3, IFIH1, FAM53B, TMEM229A, GRM1, PTP4A2, FOXP2, KLHL1, RP1L1, GRM7, CRK, PPP2R3C, ADAMTS15, GC,
BCL2L13, TAFA5, TPBG, RADX, PAPSS1, SLC39A9, SSH2, CD164, SREBF1, IRF2BP2, CYLC1, TLE3, ZNF365, PAPOLG, FSCN1, SLC35D1, KIF16B, OR4P4, PHYH, VMP1, PRR11, CNTNAP5, CITED2, FCGR3B, PCGF3,
TRIM27, IL38, PCDH7, CACNB4, JAML, CNTN5, RALYL, CPSF4, SCGN, OBP2B, UQCC2, PRTFDC1, CENPW, TMEM161B, RBMX, ME3, FERMT3, FAM135B, ERBB4, CARMIL1, CAMK1D, ZSWIM4, POM121C, WNT9A, FOLH1,
KCNG2, SGCD, ZNF516, FRAT1, FLNB, RPA2, HECW1, RBFOX1, MEIS1, WAC, PCSK1, WT1, EOMES, NDFIP1, NXF2B, SGCZ, DOCK8, ADK, HNRNPK, HAPLN1, MED1, COXFA4, ETS1, LYRM4, OR14J1,
BAZ1A, GRID2IP, ARHGAP5, AGL, HIPK3, ZBTB12, CAPZA3, PCDH9, CRIM1, NOC3L, KDM4B, ZBTB16, CCDC92, TENT4A, IFT74, IGF1, SETBP1, LHX3, VRK2, PSMG1, IGF2BP3, SMG6, PHF14, RPGR, MEX3C,
MBOAT1, WBP1L, PPP2R2B, RCBTB1, ORC4, DNAH8, LY75, HLA-DQA1, CHORDC1, TET2, IGFBP5, SPHK1, HTT, RRAGC, ATXN1, TEX15, KCNJ2, KITLG, TMEM87B, LUZP2, PPP1R21, SAP30L, REST, THNSL2, MCMBP,
TUFT1, FGF13, TBL2, OR4A5, RPS6KA1, E2F2, NIBAN3, OR4A47, RBMS1, ACKR2, FBXO25, DGKB, LHFPL6, CXXC4, CDC42SE2, ANTXR2, DSCAML1, SH3BP2, LRFN5, CPSF1, PPARG, DYNC2H1, ZFPM2, RELN, ZNF322,
GSG1, E2F6, DLK1, MTRNR2L12, SH2B3, SRCIN1, FRMPD4, ERF, VLDLR, UBE2I, CYP21A2, MTAP, ALCAM, ZNF423, NPAT, ITGA4, ROBO1, MBD2, NAGLU, FRG2C, IRF8, TPK1, ZC2HC1A, CCN6, GCKR,
MAPK4, EDC3, FAM133A, USP27X, MTMR3, PKN3, STYXL1, COG3, HAVCR1, CNTN3, SLC45A4, CD33, KIF1B, SLC35G2, SURF6, TAFA4, GNA12, PRMT2IP, SPRED2, NOSTRIN, HNRNPA0, DAB1, TRIB2, RREB1, CNN2,
CCND2, CNIH3, TNFAIP8, ENOX1, JMJD1C, BPGM, PXDNL, FBXL17, BCR, KCNH1, CLIC6, TENM3, IFITM2, UBE2D2, NMUR2, ALS2, CPS1, STXBP6, BAZ1B, JAG2, NRIP1, GLUD2, GFRA2, RYR1, CDH9,
ATG5, LMCD1, AK3, HMGA2, SLC11A2, ZNF184, CTPS1, CHSY1, NRXN2, IRX5, VEGFA, INTS7, SYNPR, CHST14, PRKAB1, SPTLC2, TCF4, PGBD1, CCDC12, RND2, MEAK7, EHD4, TNFRSF10C, NRBF2, OLFM4,
SLC4A10, SH3BP4, PEX2, SORCS2, TMEM167A, ATP2B4, MDFIC, CHST15, TPM2, LRRC4C, DNAAF6, TMEM273, CLEC4M, NUCB2, SLC28A3, KLF5, PRMT6, SPTA1, CCDC9, SPI1, WDCP, ARHGAP19-SLIT1, EPHA4, TNFSF13B, RIN3,
OR4C12, FGFBP3, DIPK2A, UBASH3B, TRAFD1, CIC, GRM3, RAPGEF2, ITSN2, UBL3, PDE10A, SLC29A1, KIF21A, PDE7B, LPAR1, CD46, VCX3A, TMEM120B, PARP8, KIF2A, TECRL, FES, SETD2, PSMB7, MTF2,
KRABD4, ANXA2, SCD5, RAB11B, ADAM32, LEPR, DDX6, SPIC, FTO, HNMT, ASTN2, C1orf216, MAP2K2, VWA3B, H1-10, LAPTM5, TMEM132C, PTPN9, METTL15, DEDD, SEMA4A, PALD1, FLT3, PRR33, H4C4,
NUP160, NELFE, CCR7, KCNMA1, EYS, KANSL2, CXCR2, RHOU, C6orf118, ROBO2, KIAA1210, PES1, ACTBL2, TC2N, MED24, PLCB1, MYL2, TBC1D8, CMIP, S1PR4, NLGN4X, ACOXL, NRXN1, MRPL39, KIAA1614,
FADS1, MARK3, PPCDC, BRCA1, TMEM132E, PKIA, NFKB2, PDLIM1, HBS1L, CD300LF, SLC9A9, NMBR, SLC41A3, MTX2, SNX29, OTOL1, RORA, CSF1, FADS2, EPHA3, CXCL2, AZIN1, RPN1, APOLD1, PTEN,
PCDH17, CBLB, DOP1A, RBBP8, PTPRJ, ACVRL1, NLRP3, NCLN, MAFB, SH2D4B, TADA2B, PCDHGA2, BSND, ENSA, ARHGAP15, PCNT, PLAUR, ZC3H11D, DACH2, AURKC, HLA-G, CADM2, LINC02898, C3orf38, SIRPB1,
INPP5E, L3HYPDH, ABCC5, TTLL12, TTLL4, RPIA, ADGRE5, APBB1IP, CSF3R, LAMC2, SPPL2A, ZNF462, KCNT2, PTPRT, SLC5A12, LRRTM4, CCT6B, PIGL, HMHB1, PTPN1, ARPP21, BRD2, SRRM4, CDKN2A, COL4A5,
SLC22A4, ZNF92, ELP6, VSIR, TFDP1, C8orf17, GSTK1, KIF4B, KLF12, NXNL2, DLEU1, PLXNB1, LINC02877, NUFIP2, IKZF1, ST3GAL4, MAP4K4, HECTD4, LRRC37A, FNDC3B, MEGF11, KIAA1217, S1PR3, RPAP2, ZBTB9,
IRAK1BP1, RASA2, CDC73, MAGEB5, PAK2, ZNF853, RUNX3, NSD3, GSDME, ZNF292, LINC02872, EPS15L1, COPS8, PEPD, RERE, CALCRL, MST1R, RALGAPA2, CD69, GABRD, AIPL1, LIG4, DHX15, MSI2, CLPB,
CD34, SPTBN1, FMNL2, BLTP3B, GSDMC, FNIP1, TNFAIP6, ADGRG4, C1D, TLL1, LINC02912, HLA-C, BRMS1L, RPS10, COL11A2, CERS5, HS3ST4, SIM2, PTPN22, TMEM106A, EXOC3L2, LINC01549, RASAL2, CDK7, PREX2,
LRRC40, CRACDL, CHD7, ERG, SLC9A7, ITGAL, PTPRC, GLCCI1, LYPD6, POGLUT3, ZNF366, DOCK6, RGMB, GLIS3, KIAA1586, IRF4, MAST2, FCGR2B, RND3, MFHAS1, ATF7IP2, TXNL4B, ACKR1, DNMT1, PLK2,
IL6, CNKSR2, MINK1, NUSAP1, ADIG, ARSB, KIT, ICAM1, RNF144A, DAOA, SMC2, RAPGEF5, FNDC3A, NID1, KDM6B, RPS6KA2, CDK6, WDR26, TKTL1, SOX17, GRK7, SFRP2, CDH5, EXTL2, CCSER2,
PRB1, ATP6V0D2, LINC01100, DIP2B, CREB5, ZKSCAN8, AGTPBP1, LINC02901, MS4A2, RPP21, VEGFC, CDKN1A, MARCHF5, CPEB4, FGF12, ENAH, ADRB2, UPB1, CBX7, RABEP1, NELL2, ZBTB22, MPO, ATG14, IL17RA,
CYSTM1, ALOX5AP, MKLN1, LINC01565, RBPMS, CCDC66, NPVF, ACP6, ATF1, DEF6, P2RY14, ILKAP, GPR12, UGCG, RAD51B, SLC39A11, VPS41, NLRC5, CPNE4, LTBR, TCAF1, FECH, PCDH18, TNFRSF21, ADGRL3,
TOX2, SLC9D1, ATP10B, SATL1, PLEKHM1, TMEM242, EBF1, PCLAF, SLC22A5, AKAIN1, HSPA4, TMEM150A, RNF180, ARVCF, LYN, UBE2D3, MYCT1, IGFBP7, ANKRD17, SNX24, BCAT1, CDKAL1, IL1RN, ZBED8L, POU3F2,
PPP1R12B, MYO1G, TERT, CCDC71L, RARB, FLRT3, TTC28, GALR1, OR4C46, STPG2, PKIB, BACH2, GYPA, PRL, LIME1, SMARCA2, FAM151B, CASTOR2, AFF3, CAP1, DTHD1, PTDSS1, CSF3, RBMS3, NRG1,
HEYL, HLA-DRA, TRAP1
